Organism: Homo sapiens
Source: Enrichr library PFOCR Pathways 2023
Set type: genes read from a pathway figure of a published paper
Resource: https://pfocr.wikipathways.org/

Genes (22):
- CNTFR (ciliary neurotrophic factor receptor)
- DUSP2 (dual specificity phosphatase 2)
- EGFR (epidermal growth factor receptor)
- GHR (growth hormone receptor)
- IL21R (interleukin 21 receptor)
- IL6R (interleukin 6 receptor)
- IL7R (interleukin 7 receptor)
- IL9R (interleukin 9 receptor)
- JAK1 (Janus kinase 1)
- JAK2 (Janus kinase 2)
- JAK3 (Janus kinase 3)
- LIFR (LIF receptor subunit alpha)
- MTOR (mechanistic target of rapamycin kinase)
- OSMR (oncostatin M receptor)
- PIAS3 (protein inhibitor of activated STAT 3)
- PTPRC (protein tyrosine phosphatase receptor type C)
- PTPRD (protein tyrosine phosphatase receptor type D)
- PTPRT (protein tyrosine phosphatase receptor type T)
- SRC (SRC proto-oncogene, non-receptor tyrosine kinase)
- STAT3 (signal transducer and activator of transcription 3)
- TRIM28 (tripartite motif containing 28)
- TYK2 (tyrosine kinase 2)

Gene set: PMC5854428 F1
Study: PMC5854428
